# Mesenchymal cells, Liver

Organism: Mus musculus
Source: singleCellBase
Tissue: Liver

Markers, PMID 31722201 (1):
NA

Markers, PMID 31722201 (1):
- NA

Markers, PMID 31722201 (1):
- NA

Markers, PMID 31722201 (45):
- Anpep (alanyl aminopeptidase, membrane)
- Cd63 (CD63 antigen)
- Bmp4 (bone morphogenetic protein 4)
- Abca8a (ATP-binding cassette, sub-family A member 8a)
- Ackr3 (atypical chemokine receptor 3)
- Cd34 (CD34 antigen)
- Camk2n1 (calcium/calmodulin-dependent protein kinase II inhibitor 1)
- Tle5 (TLE family member 5, transcriptional modulator)
- Cdon (cell adhesion associated, oncogene regulated)
- Adcy7 (adenylate cyclase 7)
- Boc (BOC cell adhesion associated, oncogene regulated)
- Celf2 (CUGBP, Elav-like family member 2)
- B3gnt9 (UDP-GlcNAc:betaGal beta-1,3-N-acetylglucosaminyltransferase 9)
- Ahnak2 (AHNAK nucleoprotein 2)
- Akap12 (A kinase anchor protein 12)
- Atf5 (activating transcription factor 5)
- Aspn (asporin)
- C3 (complement component 3)
- Adamts2 (ADAM metallopeptidase with thrombospondin type 1 motif 2)
- Arrdc3 (arrestin domain containing 3)
- Cgnl1 (cingulin-like 1)
- Ccdc80 (coiled-coil domain containing 80)
- Cd302 (CD302 antigen)
- Bicc1 (BicC family RNA binding protein 1)
- Aebp1 (AE binding protein 1)
- Atxn10 (ataxin 10)
- Ahnak (AHNAK nucleoprotein)
- Ablim1 (actin-binding LIM protein 1)
- Cebpd (CCAAT/enhancer binding protein delta)
- Arf4 (ARF GTPase 4)
- Acvrl1 (activin A receptor, type II-like 1)
- Ace (angiotensin I converting enzyme)
- Ces2g (carboxylesterase 2G)
- Aff3 (AF4/FMR2 family, member 3)
- C4b (complement C4B)
- Anxa5 (annexin A5)
- Ang (angiogenin, ribonuclease, RNase A family, 5)
- C7 (complement component 7)
- Cd9 (CD9 antigen)
- Adk (adenosine kinase)
- Capg (capping actin protein, gelsolin like)
- Cilp (cartilage intermediate layer protein, nucleotide pyrophosphohydrolase)
- C1qtnf7 (C1q and tumor necrosis factor related protein 7)
- Angptl4 (angiopoietin-like 4)
- Cfh (complement component factor h)

Markers, PMID 31722201 (36):
1700025G04Rik, Aard, Abcc9, Abcg1, Abi3bp, Ablim2, Acaa2, Acap1, Acsl5, Actn4, Acvr2a, Adamts13, Adamtsl2, Adamtsl4, Adap2, Adap2os, Add3, Adora2a, Adra2b, Afap1l2, Agtr1a, Aldh2, Angptl2, Angptl6, Ank3,
Ano1, Anxa2, Apoc1, Apoe, Apold1, App, Arap2, Arhgap24, Arhgap42, Arhgd, Shfl

Markers, PMID 31722201 (41):
Asb2, Atp1b2, Atp5f1d, Bcam, Abr, Atp5pd, Adcy9, Arl4d, Atp5mc3, Actg2, Atp5f1a, Arhgef2, Actn1, Adcy6, B3gnt2, Acta2, Arid5a, Asap2, Atp2a2, Adcy5, Atp5me, Blmh, Atp1a2, Atp2a3, Aoc3,
Tbx3os1, Atp2b4, Actb, Atp5f1c, Atp5f1e, Atp5f1b, Atp5pf, Atp5if1, Adamts20, Axl, Arhgap1, Atp6v0e2, Aspn, Amigo2, Atp5mf, Atp5mg

Subtypes: Fibroblast; Hepatic stellate cell; Vascular smooth muscle cell
Papers: Single-Cell Transcriptomics Uncovers Zonation of Function in the Mesenchyme during Liver Fibrosis
